# hypermutation

Organism: Homo sapiens
Source: Harmonizome dataset GeneRIF Biological Term Annotations
Set type: biological term
Association: gene-biological term associations from literature-supported statements describing functions of genes
Measurement: association by literature curation

Genes (42):
- AICDA (activation induced cytidine deaminase)
- ANGPT2 (angiopoietin 2)
- APC (APC regulator of Wnt signaling pathway)
- APOBEC1 (apolipoprotein B mRNA editing enzyme catalytic subunit 1)
- APOBEC3A (apolipoprotein B mRNA editing enzyme catalytic subunit 3A)
- APOBEC3B (apolipoprotein B mRNA editing enzyme catalytic subunit 3B)
- APOBEC3C (apolipoprotein B mRNA editing enzyme catalytic subunit 3C)
- APOBEC3D (apolipoprotein B mRNA editing enzyme catalytic subunit 3D)
- APOBEC3F (apolipoprotein B mRNA editing enzyme catalytic subunit 3F)
- APOBEC3G (apolipoprotein B mRNA editing enzyme catalytic subunit 3G)
- APOBEC3H (apolipoprotein B mRNA editing enzyme catalytic subunit 3H)
- ATM (ATM serine/threonine kinase)
- BACH2 (BACH transcriptional regulator 2)
- BCL2 (BCL2 apoptosis regulator)
- BCL6 (BCL6 transcription repressor)
- CD19 (CD19 molecule)
- CD40LG (CD40 ligand)
- CD79A (CD79a molecule)
- CD79B (CD79b molecule)
- DNASE1L3 (deoxyribonuclease 1L3)
- DNMT1 (DNA methyltransferase 1)
- ESR1 (estrogen receptor 1)
- HOXC4 (homeobox C4)
- IFNB1 (interferon beta 1)
- IGH (immunoglobulin heavy locus)
- IGHV4-31 (immunoglobulin heavy variable 4-31)
- IGL (immunoglobulin lambda locus)
- MCM3AP (minichromosome maintenance complex component 3 associated protein)
- MRE11 (MRE11 double strand break repair nuclease)
- MYC (MYC proto-oncogene, bHLH transcription factor)
- NBN (nibrin)
- POLB (DNA polymerase beta)
- POLH (DNA polymerase eta)
- POLI (DNA polymerase iota)
- RAD50 (RAD50 double strand break repair protein)
- REV3L (REV3 like, DNA directed polymerase zeta catalytic subunit)
- RHOH (ras homolog family member H)
- SOCS1 (suppressor of cytokine signaling 1)
- SRSF1 (serine and arginine rich splicing factor 1)
- TOP1 (DNA topoisomerase I)
- TP53 (tumor protein p53)
- UNG (uracil DNA glycosylase)
